Gene set: Hypoadrenalism
Species: Homo sapiens
Database: Enrichr library Rare Diseases AutoRIF Gene Lists
Set type: genes associated with a disease
Resource: https://amp.pharm.mssm.edu/geneshot/

Genes (110):
BCR, CDKN1C, ABCD3, AFP, TLE5, HP, AMH, TLR4, KY, ABCD4, AMN, IL6, CYP27B1, HESX1, SST, TBX19, CYP11B1, ABCD1, NNT, CRH, MTOR, RHO, PTGS2, PRL, HLA-B,
AVP, CYP3A4, ACE, PDCD1, ABR, VHL, BAD, NR3C1, CTLA4, CYP17A1, EGFR, REN, POLE, NUCLEOLIN, NR5A1, KIT, TG, SRY, SRD5A2, GAL, AGA, ITCH, PTH, PRKN, IGF1,
CD34, SCARB1, MSC, AAAS, TNF, CD4, HLA-DRB1, SHBG, STAR, SRI, AIRE, CYP3A5, FMR1, MSN, ARC, NR0B1, PCNA, ABCD2, MRAP, RET, DMD, CCL22, MAL, DST, PTPN22,
GK, POMC, TPO, CRP, GAN, HBA1, MEN1, IL10, C6, CYP21A2, SAMD9, G6PD, F2, PIP, SF1, TRH, CD14, SGPL1, CALCA, GHRH, MICA, ELOVL1, MARCO, CYP11A1, CYP19A1,
POR, CORT, CYP11B2, HLA-DQB1, HLA-A, MCM4, PROP1, HSD3B2, INS, MC2R
